Set: Rhodanese-like domain
Species: Saccharomyces cerevisiae
Database: YeastEnrichr library InterPro Domains 2019
Set type: genes whose proteins contain a domain or belong to a family

Genes (10):
- ARR2 (Arr2p)
- DOA4 (ubiquitin-specific protease DOA4)
- MIH1 (putative tyrosine protein phosphatase MIH1)
- PTP3 (tyrosine protein phosphatase PTP3)
- RDL1 (thiosulfate sulfurtransferase RDL1)
- RDL2 (thiosulfate sulfurtransferase RDL2)
- TUM1 (thiosulfate sulfurtransferase)
- UBA4 (Uba4p)
- UBP5 (putative ubiquitin-specific protease UBP5)
- YCH1 (phosphatase YCH1)
